Organism: Xenopus tropicalis
Source: Gene Ontology annotations
Aspect: molecular function
Evidence codes: IBA biological aspect of ancestor

Genes annotated directly (2):
- slc6a14 (solute carrier family 6 member 14, gene 1): enables, IBA
- slc6a14.2 (solute carrier family 6 member 14, gene 2): enables, IBA

Further genes annotated to more specific terms (4):
- slc1a4 (solute carrier family 1 (glutamate/neutral amino acid transporter), member 4)
- slc36a1 (solute carrier family 36 (proton/amino acid symporter), member 1)
- slc36a4 (solute carrier family 36 (proton/amino acid symporter), member 4)
- slc38a2 (solute carrier family 38 member 2)

GO term: alanine transmembrane transporter activity
Enables the transfer of alanine from one side of a membrane to the other. Alanine is 2-aminopropanoic acid.
Identifier: GO:0022858
Parent terms: is a neutral L-amino acid transmembrane transporter activity; is a carboxylic acid transmembrane transporter activity
Child terms with annotated genes: L-alanine transmembrane transporter activity (3); alanine:sodium symporter activity (1)
